Transcription factor: ZNF679 (zinc finger protein 679)
Species: Homo sapiens
Database: ChEA3 tissue library, liver
Content: genes co-expressed with the factor in samples of this tissue

Co-expressed genes (300):
ZNF735, CRYGGP, OR8K3, RP11-359P18.5, RP3-344J20.1, RP11-359P18.6, MTND2P20, CLVS2, MTND4P28, RBMY2YP, CYP4F44P, CTC-281M20.3, RP11-295P22.3, AP000362.1, AC125634.1, TGIF2LX, SRSF1P1, RP11-566H16.1, BMI1P1, RBMY1HP, GPR158, SLC25A15P4, CYP7A1, MTCO3P30, TGIF2LY,
SLC9B1P1, HNRNPCL3, MTCYBP9, AP000859.4, RP11-1217F2.22, TPTE, RP3-406C18.1, SAGE3P, MAGEC3, OR4N4, SERPINA7P1, OR4T1P, GRM2, RP11-323K10.1, EIF4A1P12, UBTFL2, RP11-393B14.2, OR5H7P, OR8F1P, BNIP3P29, ZNF676, MTND5P30, CTA-246H3.8, CU104787.1, CYP3A137P,
TRAV30, AC007557.5, RP11-463M14.1, LRRC37A12P, FRG2JP, DUX4L31, RP11-797H7.1, OR7E25P, RP11-23F23.3, OR52B2, FRMD7, OR2AM1P, DPPA3P3, XAGE5, OR52E6, EFL1P2, TRAV32, LA16C-13E4.3, SSU72P6, TFDP3, PPP4R3C, GAPDHP49, MTCO1P51, AGGF1P5, RP11-143N13.4,
RP11-440D17.5, MTCO3P4, RP11-94P11.3, MTND3P22, SULT1C2P2, RBMY2FP, AP005901.1, RP11-118N24.2, GAPDHP23, RPL7P30, OR8B9P, AC138623.1, KCNH6, BNIP3P30, MAGEC1, CLUHP1, SSU72L5, ZNF725P, GMCL2, TRAV8-7, CSMD1, FAABTP, BAGE2, ZNF208, CYCSP41,
FAM8A2P, MTND1P24, RP11-517B11.6, MDGA2, ACSM1, PTGFR, RP11-35N6.6, OLFM2, TRAV28, FGF14, KRT19P6, MTATP6P22, MTCO3P39, OR56A3, RP11-364B6.2, CNTNAP4, SHROOM2P1, ENPP7, VN1R87P, AL354822.1, RP11-419C19.3, ZNF971P, AJ239318.1, CTD-2269E23.3, WI2-2118C23.2,
WDR82P1, CD300LB, BNIP3P36, VN1R85P, SERPINE4P, TOPORSLP, BORCS8P1, RAC1P9, NLGN4X, AC016724.6, DNAH6, OR8B4, RP11-1217F2.19, ABCA4, AC087499.9, LINC03043, RP1-273G13.2, RP11-79C23.1, GPLD1, LCE2D, RP11-1217F2.21, TRBV15, OR52L1, RP11-42L13.3, SERPINA12,
ACTL6B, UQCRHP4, SULT1C2, CDH9, PRPS1, AC254995.1, MAGEB4, RP11-576C2.1, TRAV33, PABPC1P6, SPATA31F2P, RPL12P3, DCAF4L2, OR5BP1P, KMO, CTB-88F18.2, SSU72L2, CTD-2353N24.1, DSCR4, RP11-30H9.1, RP11-467M13.2, RP11-680G24.1, ERO1B, ZNF723, VENTXP3,
DNAJA1, DCAF8L2, SDHDP1, RP11-131M6.3, GOLGA6L6, MTCO1P1, UBXN2B, RP11-1217F2.17, RP11-1152B5.1, RP11-301M17.2, NDUFB10P2, IL31, ZNF123P, RP11-419C19.1, OR5H6, ZNF728, TERT, MED14P1, AVIL, RBM22P3, PABPC1P5, VN1R7P, RP11-388K12.3, RP11-506K19.2, TRAJ24,
RP11-111F5.6, CTC-311G1.2, KRTAP12-2, MAGEC2, BAAT, RP11-1360M22.2, NAP1L2, RP11-360K13.2, OR52M2P, FBXO27, KHDC1L, RP11-603B24.6, FGGY, OR13E1P, RP11-142I2.1, KNG1, GSTA4, BMI1, MT-ND5, LIPF, RP11-528A4.3, PRH2, LANCL1, MTCO1P47, GEMIN8P2,
RP11-229C3.4, BP-2171C21.5, RP11-361A21.3, RP11-244K5.7, FH, MTND2P40, HACL1, MNS1, COL5A3, CH507-145C22.2, HSD3BP1, TXNRD3, PGA3, BX004987.1, OR1F1, RP11-219I21.1, GS1-69O6.1, CIAO2AP2, DDX53, IGLV8OR8-1, RHO, PRAMEF15, SNX18P2, ARID3C, GABRR3,
PRAMEF33, OR7E104P, IL11RA, EPHX1, CYP2AB1P, IGKV1OR2-1, CCDC187, RP11-299J3.6, CKAP2P1, TRAJ42, DCC, MTCYBP4, RGS21, RPS4Y2, RP11-526D8.7, CYP4A27P, RP11-510N19.2, RP11-73B2.3, CEP70, GARNL3, CTD-2248H3.1, JAKMIP2, RP11-402P6.15, ZNF648, CYP2G2P,
CTC-493P15.2, ASAH2, ASCL1, GAPDHP74, RBBP9, HTR2C, AC007322.1, RP11-191L9.5, KCNJ4, RP1-85D24.4, SAPCD2P4, HMCN2, RP11-640M9.4, OR52E5, ORC3, USH2A, MYORG, UGT3A1, OR10H2, RP1-152L7.5, TTBK1, RPS6P2, DNAAF8, SLC30A10, OR52M1
